# abnormal blood vessel physiology

Organism: Mus musculus
Source: Mouse Genome Informatics, Mammalian Phenotype annotations of single-gene genotypes
Further genes annotated only to more specific terms: 358

any functional anomaly of any of the tubes that convey blood including the arteries, arterioles, capillaries, venules, and veins

Genes whose perturbation gives this phenotype (26):
- Ptgir (prostaglandin I receptor (IP)): Ptgir<tm1Sna>/Ptgir<tm1Sna> PMID:11964481
- Inf2 (inverted formin, FH2 and WH2 domain containing): Inf2<tm1.1(KOMP)Vlcg>/Inf2<tm1.1(KOMP)Vlcg> PMID:29309034
- Rgs2 (regulator of G-protein signaling 2): Rgs2<tm1Pngr>/Rgs2<tm1Pngr> PMID:14608379
- Smtnl1 (smoothelin-like 1): Smtnl1<tm1Tajh>/Smtnl1<tm1Tajh> PMID:18310078
- Kl (klotho): Kl<kl>/Kl<+> PMID:12054604
- P2rx4 (purinergic receptor P2X, ligand-gated ion channel 4): P2rx4<tm1Ando>/P2rx4<tm1Ando> PMID:16327800
- Odad2 (outer dynein arm docking complex subunit 2): Odad2<b2b643Clo>/Odad2<b2b643Clo> PMID:23849778
- F3 (coagulation factor III, tissue factor): F3<tm1Jld>/F3<tm1Jld> PMID:8692802
- Fkbpl (FK506 binding protein-like): Fkbpl<tm1(KOMP)Wtsi>/Fkbpl<+> PMID:25767277
- Smtn (smoothelin): Smtn<tm2Gve>/Smtn<tm2Gve> PMID:18678771
- Timp3 (tissue inhibitor of metalloproteinase 3): Timp3<tm1Osya>/Timp3<tm1Osya> PMID:23524300; Timp3<tm1Osya>/Timp3<tm1Osya> PMID:23144462
- Abcc9 (ATP-binding cassette, sub-family C member 9): Abcc9<em1Nich>/Abcc9<+> PMID:30089727
- Prkg1 (protein kinase, cGMP-dependent, type I): Prkg1<tm1Meme>/Prkg1<tm1Meme> PMID:18448676
- Nos3 (nitric oxide synthase 3, endothelial cell): Nos3<tm1Plh>/Nos3<tm1Plh> PMID:11907582
- Tbxa2r (thromboxane A2 receptor): Tbxa2r<tm1Cof>/Tbxa2r<tm1Cof> PMID:11964481
- Smad6 (SMAD family member 6): Smad6<tm1Glvn>/Smad6<tm1Glvn> PMID:10655064
- Apoe (apolipoprotein E): Apoe<tm1Unc>/Apoe<tm1Unc> PMID:10666072
- Fbln5 (fibulin 5): Fbln5<tm1Eno>/Fbln5<tm1Eno> PMID:15710889
- Rcn2 (reticulocalbin 2): Rcn2<tm1b(KOMP)Wtsi>/Rcn2<tm1b(KOMP)Wtsi> PMID:30943068
- Elk3 (ETS transcription factor ELK3): Elk3<tm1Wlyk>/Elk3<tm1Wlyk> PMID:11566878
- Cul3 (cullin 3): Cul3<tm1.1Arte>/Cul3<+> PMID:26286618
- Asic2 (acid-sensing ion channel 2): Asic2<tm1Wsh>/Asic2<+> PMID:18296560
- Spp1 (secreted phosphoprotein 1): Spp1<tm1Blh>/Spp1<tm1Blh> PMID:12714436
- Nox1 (NADPH oxidase 1): Nox1<tm1Kkr>/Y PMID:16386251
- Eln (elastin): Eln<tm1Dyl>/Eln<+> PMID:9819363; Eln<tm1Dyl>/Eln<+> PMID:14597767; Eln<tm1Dyl>/Eln<+> PMID:15710889
- Gpx3 (glutathione peroxidase 3): Gpx3<tm1Jlos>/Gpx3<tm1Jlos> PMID:21518981

Identifier: MP:0000249
Synonyms: abnormal blood vessel function; blood vessel physiology abnormalities
Parent terms: is a abnormal vasculature physiology
Child terms with annotated genes: abnormal vascular permeability (67); blood vessel inflammation (19); abnormal carotid body physiology (5); pathological neovascularization (114); abnormal vascular endothelial cell physiology (46); abnormal vascular wound healing (60); abnormal blood-inner ear barrier function (2); abnormal blood-brain barrier function (23); abnormal vascular smooth muscle physiology (136); abnormal blood-cerebrospinal fluid barrier function (2); coronary artery spasm (3)
